rno-miR-672-5p
Rattus norvegicus, miRDB v6.0

Method: targets predicted by MirTarget, scored from 50 to 100; a score above 80 is most likely real

Predicted targets, score 80 to 90 (23):
- Angptl4 (angiopoietin-like 4)
- Arf3 (ARF GTPase 3)
- Ccnt2 (cyclin T2)
- Cdh10 (cadherin 10)
- Clec7a (C-type lectin domain containing 7A)
- Clk2 (CDC-like kinase 2)
- Eif5a2 (eukaryotic translation initiation factor 5A2)
- Fstl5 (follistatin-like 5)
- G6pd (glucose-6-phosphate dehydrogenase)
- Gja1 (gap junction protein, alpha 1)
- Glb1l2 (galactosidase, beta 1-like 2)
- Got2 (glutamic-oxaloacetic transaminase 2)
- Gstm1 (glutathione S-transferase mu 1)
- Lamp5 (lysosome associated membrane protein 5)
- Lpcat1 (lysophosphatidylcholine acyltransferase 1)
- Mal2 (mal, T-cell differentiation protein 2)
- Mmp3 (matrix metallopeptidase 3)
- Ncor1 (nuclear receptor co-repressor 1)
- Necap2 (NECAP endocytosis associated 2)
- Pitpnm2 (phosphatidylinositol transfer protein, membrane-associated 2)
- Pmp22 (peripheral myelin protein 22)
- Scn1a (sodium voltage-gated channel alpha subunit 1)
- Slc13a1 (solute carrier family 13 member 1)

Predicted targets, score 90 to 100 (7):
Ago1 Ccdc51 Fam186b Reep6 Ssbp3 Syt11 Trib1
